Gollop-Wolfgang complex
Homo sapiens, Orphanet rare diseases and associated genes

A rare congenital limb malformation characterized by bifid femur, absent or hypoplastic tibia and ulna with limb shortening, oligodactyly, and ectrodactyly.

Identifier: ORPHA:1986
Parent terms: is a Syndrome with limb reduction defects; is a Dysostosis with combined reduction defects of upper and lower limbs; is a Syndrome with limb duplication, polydactyly, syndactyly, and/or hyperphalangy; is a Ectrodactyly with and without other manifestations; is a Genetic syndrome with limb reduction defects

Associated genes (1):
- BHLHA9 (basic helix-loop-helix family member a9): role in the phenotype, PMID:25351291
